LINC01366
Homo sapiens, Enrichr library lncHUB lncRNA Co-Expression

Set type: genes whose expression correlates most with the named gene across public RNA-seq samples
Resource: https://amp.pharm.mssm.edu/lnchub/

Genes (100):
- ABCB5 (ATP binding cassette subfamily B member 5)
- ACCSL (1-aminocyclopropane-1-carboxylate synthase homolog (inactive) like)
- ALX1 (ALX homeobox 1)
- ANXA5 (annexin A5)
- AP1S2 (adaptor related protein complex 1 subunit sigma 2)
- BIN3 (bridging integrator 3)
- BTN2A2 (butyrophilin subfamily 2 member A2)
- C10orf90 (chromosome 10 open reading frame 90)
- CA14 (carbonic anhydrase 14)
- CABLES1 (Cdk5 and Abl enzyme substrate 1)
- CAPN3 (calpain 3)
- CDK2 (cyclin dependent kinase 2)
- CEP295NL (CEP295 N-terminal like)
- CHCHD6 (coiled-coil-helix-coiled-coil-helix domain containing 6)
- CLCN7 (Cl-/H+ antiporter 7)
- CYTH3 (cytohesin 3)
- EDNRB (endothelin receptor type B)
- EFCAB5 (EF-hand calcium binding domain 5)
- ETV5 (ETS variant transcription factor 5)
- EXTL1 (exostosin like glycosyltransferase 1)
- FAM167B (family with sequence similarity 167 member B)
- FAM53B (family with sequence similarity 53 member B)
- FARP2 (FERM, ARH/RhoGEF and pleckstrin domain protein 2)
- FBXO7 (F-box protein 7)
- FMN1 (formin 1)
- GAPDHS (glyceraldehyde-3-phosphate dehydrogenase, spermatogenic)
- GLMP (glycosylated lysosomal membrane protein)
- GPR137B (G protein-coupled receptor 137B)
- GPR143 (G protein-coupled receptor 143)
- GYG2 (glycogenin 2)
- GYPC (glycophorin C (Gerbich blood group))
- HPS4 (HPS4 biogenesis of lysosomal organelles complex 3 subunit 2)
- HPS5 (HPS5 biogenesis of lysosomal organelles complex 2 subunit 2)
- IGSF11 (immunoglobulin superfamily member 11)
- IRF4 (interferon regulatory factor 4)
- ITPKB (inositol-trisphosphate 3-kinase B)
- KCNAB2 (potassium voltage-gated channel subfamily A regulatory beta subunit 2)
- LRRN4CL (LRRN4 C-terminal like)
- LZTS1 (leucine zipper tumor suppressor 1)
- MAP3K11 (mitogen-activated protein kinase kinase kinase 11)
- MFSD12 (major facilitator superfamily domain containing 12)
- MITF (melanocyte inducing transcription factor)
- MLANA (melan-A)
- MMP17 (matrix metallopeptidase 17)
- MOK (MOK protein kinase)
- MRPL44 (mitochondrial ribosomal protein L44)
- MYEF2 (myelin expression factor 2)
- MYO10 (myosin X)
- MYO5A (myosin VA)
- NSG1 (neuronal vesicle trafficking associated 1)
- OR7A5 (olfactory receptor family 7 subfamily A member 5)
- OSTM1 (osteoclastogenesis associated transmembrane protein 1)
- P2RX7 (purinergic receptor P2X 7)
- PARVB (parvin beta)
- PAX3 (paired box 3)
- PHACTR1 (phosphatase and actin regulator 1)
- PIR (pirin)
- PKNOX2 (PBX/knotted 1 homeobox 2)
- PLEKHO2 (pleckstrin homology domain containing O2)
- PLOD3 (procollagen-lysine,2-oxoglutarate 5-dioxygenase 3)
- PLXNC1 (plexin C1)
- PMEL (premelanosome protein)
- PPT2 (palmitoyl-protein thioesterase 2)
- PPT2-EGFL8 (PPT2-EGFL8 readthrough (NMD candidate))
- PRAME (PRAME nuclear receptor transcriptional regulator)
- RAB38 (RAB38, member RAS oncogene family)
- RENBP (renin binding protein)
- RGS20 (regulator of G protein signaling 20)
- RTTN (rotatin)
- S100A1 (S100 calcium binding protein A1)
- SDCBP (syndecan binding protein)
- SGCD (sarcoglycan delta)
- SLC24A5 (solute carrier family 24 member 5)
- SLC45A2 (solute carrier family 45 member 2)
- SLC6A15 (solute carrier family 6 member 15)
- SNCA (synuclein alpha)
- SNX8 (sorting nexin 8)
- SOX10 (SRY-box transcription factor 10)
- ST3GAL4 (ST3 beta-galactoside alpha-2,3-sialyltransferase 4)
- ST3GAL6 (ST3 beta-galactoside alpha-2,3-sialyltransferase 6)
- STK10 (serine/threonine kinase 10)
- STK32A (serine/threonine kinase 32A)
- STX7 (syntaxin 7)
- TBC1D16 (TBC1 domain family member 16)
- TBC1D7 (TBC1 domain family member 7)
- TEKTIP1 (tektin bundle interacting protein 1)
- TFAP2A (transcription factor AP-2 alpha)
- TMEM229B (transmembrane protein 229B)
- TNFRSF14 (TNF receptor superfamily member 14)
- TRIM51 (tripartite motif-containing 51)
- TRPM1 (transient receptor potential cation channel subfamily M member 1)
- TRPV2 (transient receptor potential cation channel subfamily V member 2)
- TSPAN10 (tetraspanin 10)
- TYR (tyrosinase)
- VAT1 (vesicle amine transport 1)
- VPS33B (VPS33B late endosome and lysosome associated)
- WDFY1 (WD repeat and FYVE domain containing 1)
- WDR81 (WD repeat domain 81)
- ZNF106 (zinc finger protein 106)
- ZNF280A (zinc finger protein 280A)
